Transcription factor: CREB3 (cAMP responsive element binding protein 3)
Species: Homo sapiens
Database: ChEA3 tissue library, upper GI
Content: genes co-expressed with the factor in samples of this tissue

Co-expressed genes (300):
CNN2P9, AADACL3, MAGEE2, RP11-747H12.5, RP5-1118D24.2, RPL35AP19, CNPPD1, RP11-674I16.2, KRT8P15, GGT8P, RP1-96H9.5, MADCAM1, NPFF, KIRREL2, RPL23P11, TLK2P1, RPSAP14, POLR2H, RNF4, SDR16C6P, RPS17P2, RPS27P20, MTMR14, GPAT2, CNDP2,
RPL23P10, GAPDHP72, RPL32P33, NKX2-3, AKR1E2, ST13P10, RPL23AP96, IZUMO2, RPL7P49, IQSEC2, ZKSCAN8P1, DNAAF8, NDUFV1, RP11-686D22.3, RPS27AP2, PRKAR1B, RPL5P29, CLUHP3, CCN1, LOX, RP11-324J13.1, H3P36, RP11-95P9.1, WI2-89927D4.1, AC097713.5,
CDH12P2, TM9SF1, CAV3, HOMER3, LRWD1, RP11-196I18.3, OR7E154P, LCE2B, GLA, CCNB2P1, RP11-331F4.4, ZNF689, CLUL1, CDC34, TTK, THAP5, FAM43B, AURKB, RP11-692N5.2, CTD-2369P2.10, RFTN1P1, RSL24D1P8, AIRE, HERC5, FANCG,
RP11-290L1.4, NPHP3-ACAD11, MTND2P11, CEACAM22P, RP11-504P24.5, LLPAC-136A2.1, RP11-395M19.1, YPEL1, UBAC2, SALL4P5, ANP32BP1, PDCD7, SERPINA12, TRABD2B, CGAS, ACER3, AC004824.1, AC004824.2, OSTM1, AC007325.1, HNF4G, AC004381.6, BMP5, HPCAL1, AZIN2,
CHURC1-FNTB, GINS3, RFC4, VCPKMT, TNFSF9, ZNF304, MEGF9, MAD2L1, NDUFB1P2, IDNK, GTSE1, CDC25C, RPL35P2, BLOC1S5, HDDC3, METTL4, GPR141, RNF175, ARL5C, RHEB, NDN, MIS18BP1, RP11-129B9.1, RPL5P24, ZDHHC18,
KCNMB4, EMC2, METTL13, RP5-859M6.1, MYO18A, EEF1B2P3, RP11-641C17.2, GOLGA6L5P, FKBP15, GTF2H2B, PIK3IP1, APOC1, RPS6P20, CDCA4, MICB, USP29, RP4-682C21.2, RP11-25H11.1, UBE2C, DSCR8, PLAAT4, RNF138, TNK1, KIF2C, NELFA,
ZSCAN29, RPL31P52, NEIL3, AC079834.1, RHBDL3, ERP29, ORAI1, RRAGC, RPL7P6, WDR83, RPL29P2, WBP1L, DPM2, CEP131, GPER1, ASPA, FTH1P4, RIPOR3, RP11-632K20.7, TTYH3, DNAJB9, CTC-260E6.9, LIX1L, MLF2, RPL12P35,
RP11-777F6.3, P3H3, IL3RA, HS6ST2, CWC22, RP11-449H3.1, FAM133B, C8orf58, GAL3ST1, HYLS1, ZNF655, CKAP2, NAP1L1P3, AB019441.29, DNM3, HSPB1, RP11-467L13.5, RP3-393E18.1, EPB42, CDCA3, CFL1P1, COPZ1, PSMC1, UBB, SOWAHC,
SP3, ZSCAN20, NUP88, AC073465.3, HROB, DPCD, PPP1CC, IGLON5, MRPS25, SLC25A17, SLC18B1, CTC-554D6.1, RPS7P5, RP11-163G10.4, TMEM101, PPIL2, SGO1, RP11-759F5.1, GDF5-AS1, GINS2, RP11-40C6.2, ZSCAN26, ZNF696, RP11-722G7.1, GDE1,
ACTR8, SEC63P1, RNF14, AFM, PRR3, PIM1, TROAP, WDR48, CSPP1, TMEM167B, PABPC1P3, TMCC2, WDR45B, SERPINI1, POLR2D, PCGF1, MTCYBP14, RP11-235D19.2, RP13-608F4.5, OSMR, RP1-296G17.3, PARP8, RBM26, HOXA7, H3-3B,
AC009060.2, AC087650.1, SMAD5, PLEK2, FAM117B, DNTTIP1, SMIM3, GRIN3B, DACT3, AC007283.4, SLC46A1, TAS2R4, CLNS1A, ZNF461, CDK9, PHETA2, NUF2, RPL36P16, SEC61A2, C18ORF21, MON1A, KIF20B, AASDHPPT, AC004453.8, NDUFA1,
SMCO1, TMEM150B, ZNF554, KATNAL2, JAGN1, TMPRSS9, AC243687.1, P3H1, RP11-608O8.2, IFTAP, DDTL, ZNG1B, TPT1P11, LZIC, NODAL, RPL13AP17, NDUFAF7, NWD1, MOXD1, RP11-248J23.5, TRIM58, NUDT2, RP11-311P8.2, SLC15A3, DBF4B
